Organism: Homo sapiens
Source: Harmonizome dataset Reactome Pathways 2024
Set type: pathway
Association: protein-pathway associations from curated pathways
Measurement: association by literature curation

Genes (203):
ACTR10, ACTR1A, AGPAT3, ALPP, ARCN1, ARF1, ARF3, ARF4, ARF5, ARFGAP1, ARFGAP2, ARFGAP3, ARFIP2, ARFRP1, ARL1, BET1L, BICD1, BICD2, BNIP1, CAPZA1, CAPZA2, CAPZA3, CAPZB, CENPE, COG1,
COG2, COG3, COG4, COG5, COG6, COG7, COG8, COPA, COPB1, COPB2, COPE, COPG1, COPG2, COPZ1, COPZ2, CUX1, CYTH1, CYTH2, CYTH3, CYTH4, DCTN1, DCTN2, DCTN3, DCTN4, DCTN5,
DCTN6, DYNC1H1, DYNC1I1, DYNC1I2, DYNC1LI1, DYNC1LI2, DYNLL1, DYNLL2, GALNT1, GALNT2, GBF1, GCC1, GCC2, GOLGA1, GOLGA4, GOLGA5, GOLIM4, GOSR1, GOSR2, IGF2R, KDELR1, KDELR2, KDELR3, KIF11, KIF12,
KIF13B, KIF15, KIF16B, KIF18A, KIF18B, KIF19, KIF1A, KIF1B, KIF1C, KIF20A, KIF20B, KIF21A, KIF21B, KIF22, KIF23, KIF25, KIF26A, KIF26B, KIF27, KIF2A, KIF2B, KIF2C, KIF3A, KIF3B, KIF3C,
KIF4A, KIF4B, KIF5A, KIF5B, KIF5C, KIF6, KIF9, KIFAP3, KIFC1, KIFC2, KLC1, KLC2, KLC3, KLC4, M6PR, MAN1A1, MAN1A2, MAN1C1, MAN2A1, MAN2A2, NAA30, NAA35, NAA38, NAPA, NAPB,
NAPG, NBAS, NSF, PAFAH1B1, PAFAH1B2, PAFAH1B3, PLA2G4A, PLA2G6, PLIN3, RAB18, RAB1A, RAB1B, RAB30, RAB33B, RAB36, RAB39A, RAB3GAP1, RAB3GAP2, RAB41, RAB43, RAB6A, RAB6B, RAB9A, RAB9B, RABEPK,
RACGAP1, RGP1, RHOBTB3, RIC1, RINT1, SCOC, SEC22B, SNAP29, STX10, STX16, STX18, STX5, STX6, SURF4, SYS1, TGOLN2, TMED10, TMED2, TMED3, TMED7, TMED9, TMF1, TRIP11, TUBA1A, TUBA1B,
TUBA1C, TUBA3C, TUBA3E, TUBA4A, TUBA4B, TUBA8, TUBAL3, TUBB1, TUBB2A, TUBB2B, TUBB3, TUBB4A, TUBB4B, TUBB6, TUBB8, TUBB8B, USE1, USP6NL, VAMP3, VAMP4, VPS45, VPS51, VPS52, VPS53, VPS54,
VTI1A, YKT6, ZW10

Set: Intra-Golgi and retrograde Golgi-to-ER traffic
Link: https://reactome.org/PathwayBrowser/#/R-HSA-6811442
